# base-excision repair, AP site formation

Organism: Danio rerio
Source: Gene Ontology annotations
Aspect: biological process
Evidence codes: IBA biological aspect of ancestor; IEA electronic annotation

The formation of an AP site, a deoxyribose sugar with a missing base, by DNA glycosylase which recognizes an altered base in DNA and catalyzes its hydrolytic removal. This sugar phosphate is the substrate recognized by the AP endonuclease, which cuts the DNA phosphodiester backbone at the 5' side of the altered site to leave a gap which is subsequently repaired.

Genes annotated directly (3):
- nthl1 (nth-like DNA glycosylase 1): involved in, IEA; IBA
- ogg1 (8-oxoguanine DNA glycosylase): involved in, IBA
- tdg.2 (thymine DNA glycosylase, tandem duplicate 2): involved in, IEA

Identifier: GO:0006285
Parent terms: is a DNA metabolic process; part of base-excision repair
